Bovine respiratory syncytial virus strain snook: curated Gene Ontology annotations
Source: UniProt-GOA
Evidence codes: ISS sequence or structural similarity

extracellular region (cellular component, GO:0005576)
- G (Major surface glycoprotein G): located in, ISS

host cell plasma membrane (cellular component, GO:0020002)
- G: located in, ISS

virion membrane (cellular component, GO:0055036)
- G: located in, ISS
